microRNA set: Gastric Cancer Network 1
Species: Homo sapiens
Database: miEAA, miRPathDB WikiPathways mature

microRNAs (7):
- hsa-miR-193a-3p
- hsa-miR-193b-3p
- hsa-miR-215-5p
- hsa-miR-24-3p
- hsa-miR-27a-3p
- hsa-miR-34a-5p
- hsa-miR-4640-3p
